Organism: Mus musculus
Source: Gene Ontology annotations (part 3 of 7)
Aspect: cellular component
Further genes annotated only to more specific terms: 5237
Evidence codes: EXP inferred from experiment; HDA high-throughput direct assay; IBA biological aspect of ancestor; IC inferred by curator; IDA direct assay; IEA electronic annotation; IGI genetic interaction; IMP mutant phenotype; IPI physical interaction; ISA sequence alignment; ISO sequence orthology; ISS sequence or structural similarity; NAS non-traceable author statement; TAS traceable author statement

Genes annotated directly, continued:
- Themis2: is active in, IBA | located in, IDA PMID:22732588; IEA
- Kcnip1: located in, EXP PMID:14572458; ISS; IEA; ISO
- Aim2: is active in, IDA PMID:23567559; ISO | located in, IDA PMID:19158679; NAS PMID:20351693; EXP PMID:22555457; IEA; 1 more
- Park7: is active in, IBA | located in, EXP PMID:22555455; ISO; ISS; IEA
- Slc30a4: located in, IDA PMID:17101726; IEA; ISO
- Casp8: is active in, IBA; IEA; ISO | located in, IDA PMID:10638761; IDA PMID:12065591; IEA; ISO
- Prxl2b: is active in, IBA | located in, IDA (part of motor neuron; part of spinal cord) PMID:18006499; IDA (part of motor neuron; part of ventral root of spinal cord; part of glial cell; part of spinal cord; part of dorsal horn of spinal cord) PMID:18006499
- Sptbn4: located in, ISO; IEA; ISS PMID:11294830
- Cul4b: located in, EXP PMID:24357321; IEA
- Nek7: located in, IDA PMID:26188091; IEA; ISO
- Gtf2a1: located in, IDA (part of testis) PMID:15927180
- Abhd12: located in, IDA PMID:27307232
- Prkce: located in, IDA PMID:14613966; IEA; ISO
- Rin1: located in, IEA; ISO PMID:12574403
- Senp3: located in, EXP PMID:22872859; IEA
- Zfp369: located in, IDA PMID:11750124; IEA
- Srpk2: is active in, IBA | located in, IDA PMID:19592491; IDA PMID:9446799; IEA; ISO
- Eif2b5: located in, IDA PMID:12388085; ISS; IEA; ISO
- Nek6: located in, IDA PMID:10964517; IEA; ISO
- Dedd: located in, IDA PMID:9774341; IEA
- Arnt: located in, IDA PMID:11025203; IDA PMID:11074397; IEA; ISO PMID:11074397
- Trim23: is active in, IBA; IEA; ISO | located in, IDA PMID:11331580; ISS; IEA
- Perm1: is active in, IBA | located in, IDA PMID:23836911; IEA
- Stab1: located in, ISO PMID:11829752
- Epc1: located in, EXP PMID:28694333; IEA
- Atg9b: located in, IDA PMID:15755735
- Spa17 (sperm autoantigenic protein 17): is active in, IBA | located in, IDA (part of fibroblast) PMID:11415432; IDA (part of spermatocyte) PMID:7578682; IDA (part of spermatid) PMID:7578682; IEA; 1 more
- Wee2: is active in, IBA | located in, IDA PMID:20083600; IEA
- Lamp1: located in, IEA; ISO PMID:21266579
- Adrm1: is active in, IBA | located in, EXP PMID:15819879; IEA; ISO
- Epas1: located in, IDA (part of fibroblast) PMID:12832481; IEA
- Cenpu (centromere protein U): located in, IDA PMID:15116101; IEA
- Asb4: located in, EXP PMID:17276034; IEA
- Htatip2: located in, ISS; IEA; ISO; ISS PMID:14695192
- Fabp4 (fatty acid binding protein 4, adipocyte): located in, IDA PMID:17516629; IDA PMID:17761196; IEA
- Dstn: is active in, IBA | located in, IDA PMID:15548599
- Tulp4: located in, IEA; ISO PMID:11595174
- Ppp2ca: is active in, IEA; ISO | located in, IDA PMID:10781942; EXP PMID:18084284; IDA PMID:9882488; IEA; 1 more
- Per3: is active in, IBA | located in, EXP PMID:10428031; EXP PMID:11591712; EXP PMID:11865049; EXP PMID:14701732; 3 more
- Astl: located in, IDA PMID:22206759; EXP PMID:22472438; IEA
- Kank4: is active in, IBA | located in, ISS; IEA; ISO; ISO PMID:17996375
- Rps3: located in, IDA PMID:12388085; EXP PMID:14988002; NAS PMID:25901680; EXP PMID:36517592; 2 more
- Eif4e: located in, IDA PMID:12388085; EXP PMID:15574771; EXP PMID:18515545; EXP PMID:22900038; 3 more
- Pramel1: is active in, IBA | located in, IDA (part of spermatocyte) PMID:23565261; IEA
- Tinagl1: located in, IDA PMID:19587330
- Trappc2: located in, EXP PMID:19650763; NAS PMID:27066478; IEA; ISO
- Pacsin2 (protein kinase C and casein kinase substrate in neurons 2): is active in, IBA | located in, IDA PMID:11082044; IEA; ISO
- Tafa2: located in, IDA PMID:30137205; IEA
- Fabp5: located in, IDA PMID:17512406; IDA PMID:29531087; IEA; ISO
- Dnai2: located in, IDA PMID:29916806; ISO PMID:29916806
- Kank2: is active in, IBA | located in, ISS; IEA; ISO; ISO PMID:17996375
- Numb: is active in, IBA | located in, IDA PMID:10551880
- Pde2a: located in, IDA PMID:19506089; IDA PMID:21571906; ISS; IEA; 1 more
- Pcm1: located in, IDA PMID:10579718; IDA PMID:12571289
- Rasgrp3: located in, IDA PMID:15545601; IDA PMID:15894621
- Smo: located in, IDA (part of fibroblast) PMID:18488998
- Pias3: located in, EXP PMID:11060035; EXP PMID:11709556; IDA PMID:21812053; IEA
- Alyref: located in, EXP PMID:9119228; ISS; IEA; ISO
- Rfxank: located in, IDA PMID:10329666; IEA
- Hcls1: located in, IDA PMID:10713104; IEA; ISO
- Nfatc4: located in, EXP PMID:18354019; EXP PMID:22586092; IDA PMID:24970700; IEA; 1 more
- Snhg15: located in, IDA (part of myoblast) PMID:32483152; IDA (part of skeletal muscle satellite cell) PMID:32483152
- Fbxo41 (F-box protein 41): is active in, IDA PMID:26063905 | located in, IEA
- Psen1: located in, IDA PMID:11517342
- Il27ra: located in, TAS
- Mageb18: located in, IDA PMID:22332604; IEA
- Lef1: located in, IDA (part of epithelial cell; part of mammary gland epithelium) PMID:14623238; IDA PMID:24681597; ISO
- Nipsnap2: located in, IDA PMID:22627147; IEA
- Oas1a: colocalizes with, ISO | located in, EXP PMID:15899864; IEA; ISO
- Klc2: is active in, IBA | located in, IDA PMID:16018997
- Mettl8: located in, IDA PMID:15992539; IEA
- Txnrd1: is active in, IBA | located in, IDA PMID:10721726; IEA; ISO
- Prdx4: located in, IDA PMID:11229364; ISS; IEA; ISO
- Gsdmc: located in, ISS; ISO; ISO PMID:11223543
- Rpl34 (ribosomal protein L34): located in, IDA PMID:36517592; NAS PMID:36517592; IEA
- Sohlh2: located in, EXP PMID:28504655; IEA
- Ubtfl1: located in, IDA PMID:19915186; IEA
- Ipo5: is active in, IBA | located in, IDA PMID:22730302; IEA
- Ythdc2: located in, IDA PMID:28380054; IDA PMID:29033321; IDA PMID:29087293; IDA PMID:29360036; 1 more
- Rac1: is active in, ISO | located in, IDA PMID:12213441; EXP PMID:17116687; IDA PMID:25074804; IEA; 1 more
- Tubb3: is active in, IBA | located in, IDA (part of neuron) PMID:19036983; IDA PMID:19389377; IDA PMID:22949634; IDA PMID:23090999; 1 more
- Arl6: is active in, IBA | located in, IDA PMID:10508919
- Sorbs3: is active in, IBA | located in, IDA PMID:15734736; IDA (part of Sertoli cell; part of gonad) PMID:15836771; IDA (part of stomach pyloric region muscularis) PMID:15836771; IDA PMID:9885244; 1 more
- Rpsa: located in, IDA PMID:2146686; NAS PMID:25901680; EXP PMID:36517592; ISS; 2 more
- Vcp: is active in, ISO | located in, NAS PMID:14988733; IEA; ISO
- Dnm1l: is active in, IBA | located in, IDA PMID:23798729; ISO; IEA
- Pum1: is active in, IBA | located in, IDA PMID:22342750; IEA
- Rpl19: located in, IDA PMID:36517592; NAS PMID:36517592; IEA; ISO
- Htt: located in, IDA PMID:10699173; EXP PMID:11035034; IDA PMID:16403806; IDA PMID:25446099; 5 more
- Npy: located in, IDA PMID:24582971
- Trdmt1: is active in, ISO | located in, ISS; IEA; ISO PMID:16424344
- Perp: located in, IDA PMID:25486861; EXP PMID:27834691; IEA; ISO
- Serpinb5: located in, IDA (part of epithelial cell; part of prostate epithelium) PMID:18593913; IDA (part of smooth muscle cell; part of prostate gland smooth muscle) PMID:18593913; IEA; ISO
- Nek1: located in, IEA; ISO; ISO PMID:15604234
- Rcan1: is active in, IBA | located in, IDA PMID:10722714
- Plch1 (phospholipase C, eta 1): is active in, IBA | located in, ISS; IEA; ISO; ISO PMID:15702972
- Tespa1: located in, IDA PMID:22561606; ISS; IEA; ISO
- Impa1: is active in, IBA | located in, ISS; IEA; ISO; ISO PMID:17068342
- Esr1: located in, IDA (part of ovary) PMID:12845704; IDA (part of amygdala) PMID:14552897; ISS; IEA; 1 more
- Tbc1d13: is active in, IBA | located in, EXP PMID:22762500; IEA
- Id1: located in, IDA PMID:15322112; IDA (part of myelinating Schwann cell; part of sciatic nerve) PMID:9418957; IDA (part of immature Schwann cell; part of sciatic nerve) PMID:9418957; IEA
- Wtap: located in, IDA PMID:29547716; IEA
- Irgm2: is active in, IDA PMID:16304607
- Hexd: located in, IDA PMID:19040401; IEA
- Ccdc78: is active in, IBA | located in, IDA PMID:20577004
- Gnas: is active in, IBA; ISO | located in, ISO; ISS
- Mbd2: located in, IDA PMID:17546630
- Emilin3: located in, IDA PMID:14706625; IEA
- Nqo1: is active in, IDA PMID:29934320
- Kin: located in, EXP PMID:15252136; IEA; ISO
- Cdh1: is active in, IBA | located in, IDA PMID:23637336; IDA PMID:27375112; IDA PMID:27760340; IEA; 1 more
- Sphk2: located in, EXP PMID:12954646; IDA PMID:16118219; IEA; ISO
- Rack1 (receptor for activated C kinase 1): located in, IDA PMID:12826667; EXP PMID:20093473; IEA; ISO
- Stat2: is active in, IBA | located in, IDA PMID:12634107; ISS; IEA; ISO
- Ufm1 (ubiquitin-fold modifier 1): is active in, IBA | located in, IDA PMID:21494687; ISS; IEA; ISO
- Ighmbp2: is active in, IBA | located in, EXP PMID:19158098; IDA PMID:19299493; IEA; ISO
- Snap25: located in, IDA PMID:19546860; IEA; ISO
- Hormad1: located in, EXP PMID:19686734; IDA PMID:19686734; IEA
- Ago2: is active in, IBA | located in, ISS; ISO; IEA; ISO PMID:20014101
- Wnk1: is active in, IDA PMID:12522152; IBA; ISO | located in, IDA PMID:11498583; EXP PMID:14610273; IEA; ISO
- Rpl7 (ribosomal protein L7): located in, IDA PMID:36517592; NAS PMID:36517592; IEA; ISO
- Ints13: located in, IDA PMID:23097494; IDA PMID:23904267; ISO; ISS; 1 more
- Usp14: is active in, IEA; ISO | located in, IEA; ISO
- Arl2: is active in, IBA | located in, IDA PMID:26455799; ISS; IEA; ISO
- Mtus1: located in, IDA PMID:22200760
- Tesmin: located in, EXP PMID:11803038; IDA (part of spermatocyte) PMID:12606435; EXP PMID:31916570; IDA PMID:31916570; 1 more
- Mvd: is active in, IEA; ISO | located in, EXP PMID:12736493; IEA; ISO
- Gm4924: located in, IDA PMID:16904636
- Ank2: located in, IDA PMID:15262991
- Efnb1: located in, IDA PMID:19515908
- Hps3: is active in, IBA | located in, IDA PMID:11707070; IEA
- Map4k2: is active in, IBA | located in, EXP PMID:8643544; IEA
- Magi1: is active in, IBA | located in, IDA PMID:9395497; IEA; ISO
- Carmil1: located in, EXP PMID:16054028; ISS; IEA; ISO
- Kank1: is active in, IBA | located in, EXP PMID:29217769; IEA; ISO
- Hook3: is active in, IBA | located in, IDA PMID:20152126
- Aida: located in, IDA PMID:17681137
- Hdac11: located in, TAS PMID:12711221
- Atm (ataxia telangiectasia mutated): is active in, IBA | located in, IDA PMID:29955025
- Batf: located in, IDA PMID:19578362; IEA
- M1ap: located in, IDA PMID:23269666; IEA
- Flacc1: is active in, IBA | located in, IDA (part of testis) PMID:17662146; EXP PMID:21402173; IDA PMID:21402173; IEA
- Men1: located in, IDA (part of spermatogonium; part of seminiferous tubule) PMID:9824159; IEA; ISO
- Gspt1: located in, NAS PMID:16777602
- Ppl: is active in, IBA | located in, IDA PMID:19029034; IEA
- Fnip2: is active in, IBA | located in, IDA PMID:19137017; IEA; ISO
- Hsp90ab1: located in, IDA PMID:17908927; IDA PMID:27496612; IDA PMID:27686098; IEA; 1 more
- Pjvk: is active in, IBA | located in, IDA PMID:28209736; ISO PMID:28209736
- Nap1l1: located in, EXP PMID:21333655; IDA PMID:29490266; IEA; ISO
- Hoxa9: located in, IDA PMID:15161102; ISS; IEA; ISO
- Frs2: located in, IDA (part of early embryonic cell (metazoa); part of embryo) PMID:15736129; IDA PMID:9182757
- Desi2: located in, IDA PMID:21553223; IDA PMID:22370726; IEA
- Capn3: is active in, IBA | located in, IDA PMID:18073330; IDA PMID:20139084; ISS; IEA; 1 more
- Sult1c1: is active in, IBA | located in, EXP PMID:8641270; IDA PMID:9566734; IEA
- Dclk3: is active in, IBA | located in, IDA PMID:16684769; IEA
- Anapc16 (anaphase promoting complex subunit 16): located in, EXP PMID:20360068; IEA; ISO
- Wsb1 (WD repeat and SOCS box-containing 1): located in, IDA (part of neuron) PMID:27273569; IEA
- Wwp2: is active in, IBA | located in, IDA PMID:15047715; IEA
- Cd5l: located in, EXP PMID:20519120; IEA
- S100a16: located in, IDA (part of brain) PMID:17030513; IEA
- Mid1ip1: located in, IDA PMID:15070402; EXP PMID:20457939; IEA
- Slc39a11: located in, IDA PMID:24089422; IEA
- Ctnnbip1: located in, TAS PMID:10898789; IEA; ISO
- Lrp2bp: located in, IEA; ISO PMID:12508107
- Fus: located in, IDA PMID:12950080
- Ube2k: located in, IDA PMID:18511602; IEA
- Glrx (glutaredoxin): located in, IDA PMID:11213470; IEA
- Dlx3: located in, IDA PMID:35922041; IEA
- Itga7: located in, IDA (part of trophoblast cell) PMID:19796622
- Casp3 (caspase 3): is active in, IBA; IEA; ISO | located in, IDA PMID:12477715; IDA PMID:21716255; IDA PMID:23861879; IDA PMID:25139234; 3 more
- Rassf2: is active in, IBA | located in, IDA PMID:22227519; ISS; IEA; ISO
- Klk8: located in, IDA PMID:17761692; IEA; ISO
- Mtss1: located in, IDA PMID:12482861; IEA
- Inpp5d: is active in, IEA; ISO | located in, EXP PMID:16406061; IEA
- Nobox: located in, IDA (part of oocyte) PMID:19480014
- Vps35: located in, IDA PMID:17239604; IMP (part of striatum; part of hippocampal formation) PMID:26203154; IEA
- Nfatc1: is active in, IDA PMID:23259949 | located in, IDA PMID:10903175; IDA PMID:12091710; IDA (part of endothelial cell; part of outflow tract endocardial tube) PMID:12469121; IDA (part of endothelial cell; part of common atrial chamber endocardial lining) PMID:12469121; 11 more
- Cdc25c: is active in, IBA | located in, IDA PMID:12937170
- Fmr1: is active in, ISO | located in, EXP PMID:11438699; EXP PMID:14570712; EXP PMID:15317853; IDA PMID:15805463; 5 more
- Sh3pxd2b (SH3 and PX domains 2B): is active in, IBA | located in, IDA PMID:18959745; IDA PMID:19144821; IDA PMID:19669234; IDA (part of mesenchymal cell; part of bone marrow) PMID:27711054; 1 more
- Dnaaf11: is active in, IBA | located in, IDA PMID:10775177; EXP PMID:27353389; IEA; ISO
- Rpl37: located in, IDA PMID:36517592; NAS PMID:36517592; IEA; ISO
- Ntrk1: located in, IDA (part of CNS neuron (sensu Vertebrata); part of trigeminal ganglion) PMID:10207144; IDA (part of neuron; part of spinal component of peripheral nervous system) PMID:11551509
- Kncn: located in, IDA (part of spermatid; part of seminiferous tubule) PMID:15855039; IDA (part of Sertoli cell; part of seminiferous tubule) PMID:15855039
- Tle6: located in, EXP PMID:16314515; EXP PMID:18804437; EXP PMID:37922900; IEA; 1 more
- Chil3: located in, IDA PMID:15148607; IDA PMID:17579183; IEA
- Zftraf1: located in, IDA PMID:10745073; IEA
- Trim32 (tripartite motif-containing 32): is active in, IBA; ISO | located in, EXP PMID:14578165; EXP PMID:16816390; ISS; IEA; 1 more
- Aldh3b3: is active in, IBA | located in, IDA PMID:25286108
- Hypk: located in, IDA PMID:25446099; ISS; IEA; ISO
- Lce1d: located in, ISO PMID:11698679
- Fbxw7: is active in, IBA | located in, TAS PMID:11425854; ISO
- Eif2b1: located in, ISS; IEA; ISO; ISO PMID:9235896
- Arap3: is active in, IBA | located in, IDA PMID:15546919; IEA
- Dync1h1: located in, IDA (part of neuroblast (sensu Vertebrata)) PMID:16496424
- Fshb: located in, IDA PMID:24739304; IEA; ISO
- Eif2ak3: is active in, IBA | located in, IDA PMID:11747369
- Mageb4: located in, IDA PMID:10706124; IEA
- Nlrp1b: located in, NAS PMID:25879281; ISO
- Slc24a4: located in, IDA PMID:24621671; EXP PMID:26247047; IEA
- Tent5a: located in, IDA PMID:33882302; IEA
- Cdk5r2: is active in, IBA | located in, IDA PMID:15123626; ISO
- Baalc: is active in, IBA | located in, IDA (part of cell of skeletal muscle) PMID:15749074; IDA (part of smooth muscle cell) PMID:15749074; IDA (part of cardiac muscle cell) PMID:15749074; IEA; 1 more
- Zic2: located in, IDA PMID:15207726; IDA PMID:15465018; IDA PMID:18755297; IEA
- Ski: is active in, IBA | located in, IDA PMID:12435627
- Tbpl2: located in, IDA PMID:17109819; EXP PMID:17704303; ISS; IEA; 1 more
- Celf2: is active in, IBA | located in, EXP PMID:15830352; IDA (part of heart) PMID:19075228; IEA
- Olig2: located in, IDA PMID:14573534; IEA
- Spatc1: located in, IDA (part of spermatid; part of testis) PMID:15280373; IEA
- Rps6ka2: is active in, IBA | located in, IDA PMID:15526037; IEA; ISO
- Zfpm1 (zinc finger protein, multitype 1): located in, IDA PMID:19654328
- Rps27: located in, EXP PMID:36517592; IEA; ISO
- Irx3: located in, IDA (part of mesenchymal stem cell) PMID:16100003; IDA (part of somatic stem cell) PMID:16100003
- Sult1e1: is active in, IBA | located in, IDA (part of Leydig cell) PMID:9348232
- Myo9b: located in, ISO; ISS
- Ccdc50: is active in, IBA | located in, IDA PMID:17503326; IEA
- Pafah1b1: is active in, IBA | located in, IDA PMID:12551946; IDA PMID:12950100; IDA PMID:29078390; IEA
- Uba52: located in, IDA PMID:36517592; NAS PMID:36517592; IEA; ISO
- Ift122: located in, IDA PMID:21209331; ISS PMID:11242542
- Rps15: located in, NAS PMID:25901680; EXP PMID:36517592; IEA; ISO
- Pgk1: located in, ISO PMID:28209736
- Usp8: located in, EXP PMID:17720156; ISO; IEA
- Tdp1: located in, EXP PMID:17948061; ISO
- Tes: is active in, IBA | located in, IDA PMID:21278383; IEA
- Btrc: is active in, IBA | located in, EXP PMID:11735228; IDA PMID:18929646; IEA
- Ywhae: is active in, IBA; ISO | located in, IDA (part of oocyte) PMID:23326474; ISS; IEA; ISO
- Cripto: located in, IDA (part of mammary gland epithelium) PMID:18425773; IDA PMID:8588926
- Asph: located in, IDA PMID:22123818
- Evl (Ena-vasodilator stimulated phosphoprotein): located in, IDA PMID:10945997; IEA
- Lncbate10: is active in, IDA PMID:25921091
- Vta1: located in, IDA PMID:15173323; IEA
- Maea: is active in, IBA | located in, EXP PMID:17071116; IEA
- Tigar: located in, IDA PMID:24872551; ISS; IEA; ISO
- Upf2: is active in, IBA | located in, EXP PMID:27149095; ISO; IEA
- Rgs3: located in, EXP PMID:11301003; TAS PMID:11342430; IEA; ISO
- Stfa1: located in, IDA PMID:7943179; IEA; ISO
- Mapk4: is active in, IBA | located in, IDA PMID:16973613; IEA
- Ncor1: located in, IDA PMID:17606624
- Fkbp15: located in, EXP PMID:16756961; IEA
- Usp20: located in, EXP PMID:30814308; IEA
- Tbcb: located in, EXP PMID:17217416; ISS; IEA; ISO
- Dnaaf5: located in, IDA PMID:25232951; IEA; ISO
- Cap1: is active in, IBA | located in, IDA PMID:7691848
- Xrcc6: located in, IDA PMID:12604618; ISS; IEA; ISO
- Dnajb6 (DnaJ heat shock protein family (Hsp40) member B6): is active in, IBA | located in, IDA PMID:16260608
- Arid3c: located in, IDA PMID:21955986
- Rgs17: located in, EXP PMID:16900103; IEA
- Ube2i: located in, EXP PMID:18681895; EXP PMID:9223278; ISO; IEA
- Uchl1: is active in, IBA | located in, IDA PMID:12913066; EXP PMID:33137160; EXP PMID:37215988; IEA; 1 more
- 4833439L19Rik: is active in, IBA | located in, IDA PMID:21153684; IEA
- Ncbp1 (nuclear cap binding protein subunit 1): located in, NAS PMID:19648179; ISS; IEA; ISO
- Taf7l: located in, IDA (part of spermatocyte) PMID:12665565; IDA (part of spermatogonium) PMID:12665565; IEA
- Mllt11: located in, IDA (part of neuron) PMID:24839873; IEA
- Msra: is active in, IBA | located in, EXP PMID:15924425; EXP PMID:20368336; IDA PMID:21079812; IDA PMID:20368336; 2 more
- Dach1: located in, IDA (part of migratory neural crest cell) PMID:11025202; IDA (part of olfactory placode) PMID:16024294; IDA (part of nasal pit epithelium) PMID:16024294
- Crtc2: is active in, IBA | located in, IDA PMID:16148943; IDA PMID:16308421; IDA PMID:16684769; EXP PMID:17805301; 5 more
- Chd1: located in, EXP PMID:7739555; IEA; ISO | part of, IEA
- Dact3: is active in, IBA | located in, IDA PMID:23580654
- Las1l: located in, EXP PMID:22872859; IEA
- Rad23b: located in, EXP PMID:15336624; IDA PMID:22431748; IEA; ISO
- Trim24 (tripartite motif-containing 24): located in, IDA PMID:11331580; EXP PMID:16880268; IEA; ISO
- Nsmce3: located in, EXP PMID:14593116; IEA
- Frat1 (frequently rearranged in advanced T cell lymphomas): is active in, IBA | located in, IDA (part of embryonic stem cell) PMID:22064483; IEA; ISO
- Braf: is active in, IBA | located in, IDA (part of early embryonic cell (metazoa); part of embryo) PMID:15736129; IEA; ISO
- Thra: located in, EXP PMID:20078863; IDA PMID:16322094; IEA | is active in, IDA PMID:16322094
- Lsm4: located in, ISO; ISS PMID:15494374
- Rplp2: located in, IDA PMID:36517592; NAS PMID:36517592
- Adcy10: is active in, IBA | located in, TAS PMID:10737962; EXP PMID:12475901; IEA; ISO
- Tff1 (trefoil factor 1): located in, TAS PMID:8824193
- Tsn: is active in, IBA | located in, IDA PMID:11278549; TAS PMID:12036294; IDA (part of spermatocyte; part of testis) PMID:15987823; ISS; 2 more
- Trim41: located in, EXP PMID:33640899; IEA; ISO
- Epb41l5: located in, EXP PMID:17920587; IEA
- Spef1: located in, IDA PMID:15979255; IEA; ISO
- Cdc25b: is active in, IBA | located in, IDA PMID:20083600; IEA
- Hmgb3: located in, EXP PMID:19890330; IEA
- Prm3 (protamine 3): is active in, IBA | located in, IDA (part of spermatid) PMID:18256328
- Hdac7: is active in, IBA | located in, EXP PMID:11279209; EXP PMID:11585834; TAS PMID:12711221; ISS; 2 more
- Tfeb: located in, IDA (part of macrophage) PMID:27184844; IDA PMID:27278822; ISS; IEA; 1 more
- Map3k20: is active in, IBA; ISO | located in, IDA PMID:11042189; IEA; ISO
- Rgs22: is active in, IBA | located in, IDA (part of spermatogonium) PMID:18703424; IDA (part of spermatocyte) PMID:18703424; IDA (part of spermatid) PMID:18703424; ISS; 4 more
- Nlrp3: is active in, IBA; ISO | located in, IDA PMID:26098997; NAS PMID:28263976; ISO
- Mapk8ip3: is active in, IBA | located in, IDA PMID:10523642; IDA PMID:10629060; IDA PMID:15767678; IEA
- Nos2: located in, IDA (part of oocyte) PMID:11732991; IDA PMID:12960352; ISO; IEA
- Nanos2: located in, IDA PMID:20133598; IEA; ISO
- Tgfbr3: located in, IDA PMID:18236212; IDA PMID:9921650
- Plcb2: is active in, IBA | located in, IDA (part of brush cell of tracheobronchial tree) PMID:21606356; IDA PMID:23010799; IEA
- Tnk1 (tyrosine kinase, non-receptor, 1): located in, EXP PMID:12789265; IEA; ISO
- 1700020L24Rik: located in, IDA PMID:42276287; IEA; ISO
- Nr1d1: located in, IDA PMID:21874017; IDA PMID:27686098; IDA PMID:29508494; IEA
- Smad7: located in, EXP PMID:11278814; EXP PMID:15496141; IEA; ISO
- Brd2: located in, IDA (part of interneuron; part of neural tube lateral wall) PMID:15063089; IDA (part of motor neuron; part of neural tube lateral wall) PMID:15063089; IDA (part of sensory neuron; part of dorsal root ganglion) PMID:15063089
- Hdac2: located in, TAS PMID:12711221; ISS; IEA; ISO
- Spock1: located in, IDA (part of myelinating Schwann cell) PMID:10842087
- Nubp1: located in, EXP PMID:23807208; IEA; ISO
- Ccnl1: located in, EXP PMID:11683997; IEA
- Mtus2: colocalizes with, IBA
- Tent5c: located in, IDA PMID:28931820; ISS; IEA; ISO
- Trappc9: located in, IDA PMID:20004763; NAS PMID:27066478; IEA
- Bysl: is active in, IBA | located in, IDA (part of glandular secretory epithelial cell; part of uterus) PMID:17055491; IEA
- Prkar1b: located in, TAS PMID:1448119; IEA
- Plec: is active in, IDA PMID:23836526; IBA
- Rusc1: located in, EXP PMID:22404429; IEA; ISO
- Kcnh2: located in, IDA (part of 1-cell stage embryo) PMID:14668215; IDA (part of 2-cell stage embryo) PMID:14668215
- Anks3: located in, IDA PMID:26188091; IDA (part of metanephros) PMID:29395339; IEA
- Myh7: is active in, IBA | located in, IDA PMID:25139234
- Sox8 (SRY (sex determining region Y)-box 8): located in, IDA PMID:15572147; IMP PMID:18342849
- Sync: located in, IDA PMID:11053421
- Tnfaip3: is active in, IBA | located in, IDA PMID:10385526; IEA
- Tob1: is active in, IBA | located in, IDA PMID:11163184; IEA
- Doc2b: located in, IDA PMID:19033398; IEA
- Ddx6 (DEAD-box helicase 6): located in, IDA PMID:20014101; ISS; IEA; ISO
- Pierce1: located in, IDA PMID:27305836
- Atxn7: located in, IDA PMID:12039035; ISO
- Rpl10l: located in, IDA PMID:36517592; IEA
- Stk11: is active in, IBA | located in, IDA PMID:10400995; IDA PMID:11741830; IDA (part of myoblast) PMID:20142099; IDA PMID:24367100; 3 more
- Cyfip1: located in, EXP PMID:11438699; EXP PMID:14765121; IEA
- Slfn1: located in, IDA (part of T cell) PMID:18373498; IEA
- Amotl2: located in, IDA PMID:24806444; IEA; ISO
- Pank3: located in, EXP PMID:16040613; IDA PMID:23152917; IEA; ISO
- Ermap (erythroblast membrane-associated protein): located in, IDA PMID:10721728; IEA; ISO
- Rps3a1: located in, EXP PMID:10713066; NAS PMID:25901680; EXP PMID:36517592; IEA; 1 more
- E2f5: located in, IDA (part of neurecto-epithelial cell; part of metencephalon part of 4th ventricle choroid plexus) PMID:16172982
- Nlk: is active in, IBA | located in, EXP PMID:21118996; IEA
- Bex2: is active in, IBA | located in, ISS; IEA; ISO PMID:15958283
- Dock5: is active in, IBA | located in, IDA PMID:18396277; IEA; ISO
- Acot7: is active in, IBA | located in, IDA PMID:18324622
- Josd2: is active in, IDA PMID:23625928 | located in, IEA
- Lypla2: located in, IDA PMID:27307232; ISS; IEA; ISO
- Map3k8: is active in, IEA; ISO | located in, IEA; ISO
- Slx: located in, IDA (part of spermatid) PMID:17475928; IDA PMID:23028340
- Cabcoco1 (ciliary associated calcium binding coiled-coil 1): located in, IDA PMID:26990073; IEA
- Itpr1: located in, IDA PMID:9858485
- Tacc3: located in, IDA PMID:11025203; IDA PMID:12237944; IEA
- Tnfaip8l1 (tumor necrosis factor, alpha-induced protein 8-like 1): is active in, IBA | located in, IDA PMID:21600655; IEA
- Prss36: located in, ISO PMID:15536082
- Fignl1: is active in, IBA | located in, IDA PMID:17352653; IDA PMID:22110678; IEA
- Dock3: is active in, IBA | located in, IDA PMID:10854253; IEA
- Ripor1: is active in, IBA | located in, IDA PMID:17251388; IEA; ISO
- Polr2c: located in, IDA PMID:16141233
- Hdac5: is active in, IBA | located in, IDA PMID:11081517; TAS PMID:12711221; IDA PMID:17468767; IEA; 1 more
- Traf2: is active in, IBA; IEA; ISO | located in, IDA PMID:11821416; IEA
- Azi2: is active in, IBA | located in, IDA PMID:10580148; IEA; ISO
- Hspb1: is active in, IBA; ISO | located in, IDA PMID:11774370; IDA PMID:25446099; ISS; IEA; 1 more
- Pvalb (parvalbumin): is active in, IBA | located in, IDA (part of neuron; part of neocortex layer) PMID:12115678; IDA PMID:12716955; IDA (part of sensory neuron; part of trigeminal nucleus) PMID:16040009
- Smad1: located in, IDA PMID:11160896; IDA PMID:19103752; IDA (part of liver) PMID:19252488; EXP PMID:25755279; 2 more
- Rps28: located in, NAS PMID:25901680; EXP PMID:36517592; IEA
- Dapk1: is active in, IBA | located in, IDA PMID:15010850; IEA; ISO
- Cmtm3: located in, IDA PMID:15196959
- Acsbg2: is active in, IBA | located in, IDA (part of Sertoli cell) PMID:16371355; IEA; ISO PMID:16371355
- Ropn1: is active in, IBA | located in, IDA (part of tracheal epithelial cell; part of trachea) PMID:22021175; ISO
- Tsg101: located in, IDA PMID:15256501; IEA; ISO
- Dusp19: is active in, IBA | located in, IDA PMID:11959861
- Tsga10: located in, IDA PMID:14585816; ISS; IEA; ISO; 1 more
- Elmo1: located in, IEA; ISO; ISS PMID:11595183
- Pip5k1a: located in, EXP PMID:20622009; IEA
- Noxa1: located in, EXP PMID:16814099; IEA
- Smn1: located in, IDA PMID:11181573; IDA PMID:21300694; EXP PMID:21389246; IEA; 1 more
- Tubg1: is active in, IBA | located in, IDA PMID:15007207; ISS; IEA; ISO
- Adat2 (adenosine deaminase, tRNA-specific 2): is active in, IBA | located in, EXP PMID:40120092; IEA
- Vbp1: is active in, IBA | located in, TAS PMID:9931330; IEA
- Nf1: located in, IDA PMID:15133494; ISO; IEA
- Fktn: located in, EXP PMID:29416295; IEA
- Cdk5r1: is active in, IBA | located in, IDA PMID:15123626; ISS; ISO
- Ubd: located in, IDA PMID:11445583; IEA
- Ppp3ca: is active in, IBA; ISO | located in, IDA PMID:16286645; IDA PMID:16968888; IEA; ISO
- Smad9: located in, IDA PMID:19103752; IDA (part of liver) PMID:19252488; IEA
- Fcrlb: located in, ISS; IEA; ISO; ISO PMID:15815692
- Pknox1: located in, IDA PMID:15087118
- Glb1: located in, IDA (part of epidermal cell) PMID:11551927; IDA (part of hair follicle cell) PMID:11551927; IEA; ISO
- Adgrg6: located in, ISO PMID:15189448
- Rab23: located in, EXP PMID:14617350; ISS; IEA; ISO
- Notch1: located in, IDA PMID:15965470
- Ighm: is active in, IDA PMID:28923960
- Slc16a7: located in, EXP PMID:21792931; IEA
- Plin4: located in, EXP PMID:12840023; EXP PMID:15731108; IEA
- Rgn: is active in, IBA | located in, IDA PMID:12368201; IEA
- Zranb1: is active in, ISS; IBA; ISO | located in, ISO; ISS; IEA
- Cpne2: located in, IDA PMID:21087455; EXP PMID:26175110; IEA
- Maf1: located in, ISS; IEA | part of, IEA
- Cpeb3 (cytoplasmic polyadenylation element binding protein 3): is active in, IBA | located in, IDA PMID:20937770; IDA PMID:22711986; IEA; ISO
- Tgm6: located in, IDA PMID:23206699; ISO
- Rimkla: is active in, IBA | located in, IDA PMID:21454531; IEA
- Rangap1: located in, IDA (part of brain) PMID:15923632; EXP PMID:26506250; EXP PMID:9442102; EXP PMID:9456312; 2 more
- Irag2: located in, EXP PMID:8798562; IEA
- Psap: located in, IDA PMID:19732768; IDA (part of vestibular ganglion) PMID:22326583
- Smcp: located in, IDA PMID:8916043; IEA
- Vav2: is active in, IBA | located in, IDA PMID:15728722
- Cfap418: is active in, IBA | located in, IDA PMID:29440555; ISS; IEA; ISO
- Spef2: located in, IDA PMID:19889948; IEA
- Pold3: located in, EXP PMID:27524497; IEA
- Esr2: located in, IDA (part of amygdala) PMID:14552897
- Cdc37l1: located in, IDA PMID:11413142; IEA
- Mast3: located in, IDA PMID:34185323; IEA
- Nkx2-5: located in, IDA PMID:15653675
- Ptpn18: is active in, IBA | located in, IDA PMID:8875997; IEA
- Ppp4r2: is active in, IBA | located in, IDA (part of liver) PMID:20876121
- Lmntd1: is active in, IBA | located in, IDA PMID:15688036
- Agap3: is active in, IBA | located in, IDA PMID:16461359; IEA
- Foxr1: located in, EXP PMID:25609838; ISS; IEA; ISO
- Rps19: located in, NAS PMID:25901680; EXP PMID:36517592; IEA; ISO
- Ift88: located in, IDA PMID:27682589; IEA
- Nlrp1a: located in, NAS PMID:25879281; ISS; IEA; ISO
- Gap43: is active in, IBA | located in, IDA PMID:24582971; ISS; IEA; ISO
- Ltf: located in, IDA (part of neutrophil) PMID:17023661; IEA; ISO
- Cetn4: located in, EXP PMID:12802058; EXP PMID:15347651; EXP PMID:18269917; IEA
- Ankrd1: located in, IDA (part of metanephric podocyte) PMID:17239933; IDA PMID:9382869; IEA; ISO
- Bcl2l11: located in, IDA (part of T cell) PMID:15136728
- Nin (ninein): located in, EXP PMID:27565344; IEA
- Qrich2: located in, IDA PMID:30683861; IEA
- Rps14: located in, NAS PMID:25901680; EXP PMID:36517592; IEA; ISO
- Spats2: located in, IDA PMID:11944913; IEA
- Mybbp1a: located in, IDA PMID:12941609; IEA
- Fkbp5: located in, EXP PMID:11751894; IEA
- Kcnu1: located in, EXP PMID:31270758; IEA
- Eppin: located in, IDA PMID:12909348
- Znrf2: is active in, IBA | located in, ISS; IEA; ISO; ISO PMID:22797923
- Wdr18: located in, EXP PMID:22872859; IEA
- Rgs7bp (regulator of G-protein signalling 7 binding protein): located in, IDA PMID:15897264; EXP PMID:16574655; IEA
- Aspm (abnormal spindle microtubule assembly): located in, IDA PMID:23152892; IEA
- Smpx: located in, IDA (part of myoblast) PMID:11381084; IDA PMID:11401441
- Vim: located in, IDA PMID:15965470; IDA PMID:19029034; IDA PMID:27559293; IEA; 1 more
- Clu: located in, IDA PMID:12551933; ISS; IEA; ISO

GO term: cytoplasm
The contents of a cell excluding the plasma membrane and nucleus, but including other subcellular structures.
Identifier: GO:0005737
Parent terms: is a cellular anatomical structure; part of intracellular anatomical structure
Child terms with annotated genes: cytoplasmic ubiquitin ligase complex (18); protein phosphatase type 1 complex (22); cytoplasmic exosome (RNase complex) (14); cytoplasmic cyclin-dependent protein kinase holoenzyme complex (2); phagophore assembly site (38); polkadots (2); mitochondrion (1989); vacuole (755); endoplasmic reticulum (2084); endoplasmic reticulum-Golgi intermediate compartment (117); Golgi apparatus (1604); cytosol (4562); eukaryotic translation initiation factor 2 complex (6); eukaryotic translation initiation factor 2B complex (5); eukaryotic translation initiation factor 3 complex (15); eukaryotic translation elongation factor 1 complex (3); nascent polypeptide-associated complex (3); cytoplasmic microtubule (132); neurofilament (13); cell cortex (367); acetolactate synthase complex (1); phosphorylase kinase complex (5); protein farnesyltransferase complex (2); Rab-protein geranylgeranyltransferase complex (4); phenylalanine-tRNA ligase complex (2); sulfate adenylyltransferase complex (ATP) (1); eukaryotic translation initiation factor 4F complex (10); sarcoplasm (101); glutamate-cysteine ligase complex (2); translation release factor complex (3); membrane coat (102); SNARE complex (48); SCAR complex (11); PAN complex (2); cytoplasmic vesicle (2322); N-terminal protein acetyltransferase complex (11); G-protein beta/gamma-subunit complex (2); mitochondrial cloud (1); Atg12-Atg5-Atg16 complex (6); proteasome storage granule (2); methylosome (14); pICln-Sm protein complex (6); SMN-Sm protein complex (17); Scrib-APC-beta-catenin complex (3); keratohyalin granule (4); cytoplasmic ribonucleoprotein granule (275); UFD1-NPL4 complex (2); microbody (158); glycogen granule (8); RAVE complex (3); contractile muscle fiber (268); multi-eIF complex (2); translation initiation ternary complex (1); tricarboxylic acid cycle heteromeric enzyme complex (13); electron transfer flavoprotein complex (3); perinuclear region of cytoplasm (907); signal recognition particle (23); Ski complex (3); germ plasm (26); yolk (1)
